rRNA binding
Danio rerio, Gene Ontology annotations

Binding to a ribosomal RNA.

Identifier: GO:0019843
Parent terms: is a RNA binding
Child terms with annotated genes: rRNA primary transcript binding (2); large ribosomal subunit rRNA binding (4); small ribosomal subunit rRNA binding (2)
Aspect: molecular function
Evidence codes: IBA biological aspect of ancestor; IEA electronic annotation; ISS sequence or structural similarity

Genes annotated directly (8):
- brix1 (biogenesis of ribosomes BRX1): enables, IEA
- eral1 (Era like 12S mitochondrial rRNA chaperone 1): enables, ISS; IBA
- imp3 (IMP U3 small nucleolar ribonucleoprotein 3): enables, IEA
- mrpl16 (mitochondrial ribosomal protein L16): enables, IEA; IBA
- mrps7 (mitochondrial ribosomal protein S7): enables, IBA
- nol12 (nucleolar protein 12): enables, IBA
- rpf1 (ribosome production factor 1 homolog): enables, IEA
- utp25 (UTP25 small subunit processor component): enables, IBA

Further genes annotated to more specific terms (7):
bop1, cavin1a, mrps18a, pes1, rpl23, rplp0, utp23
